Organism: Mus musculus
Source: Enrichr library Allen Brain Atlas
Set type: genes expressed above or below the brain average in a brain structure
Resource: http://www.brain-map.org/

Up-regulated or higher (301):
Anapc2, Slc35e3, Phb1, Gadd45gip1, Alg10, Slc25a17, Iars2, C4ORF19, Trappc4, Mtor, Tmem61, Eif3f, Nsdhl, F2r, Prkg2, Sall1, Pask, Grem2, Tor2a, Reg3a, Crppa, Ptk6, Clcn5, Gpr75, Cds2,
Ngfr, Dsg3, Slc10a4, Ttc23l, Bche, Fabp5, Crat, Rnf111, Slc22a5, Dgcr2, Ttc9c, Fdft1, Panx1, Crip3, Rac3, Apc2, Dipk1a, Sat2, Prss42, Asb4, Kif3a, Flt3l, Zfp142, Mospd2, Zfp512,
Usp5, Nenf, Sharpin, RNF113A, Nynrin, C16ORF86, E4f1, Nbas, Plcd1, Wipi2, ADH1C, Fibin, Eef1e1, Hsdl1, Ubfd1, Ism1, Mavs, Specc1l, Calcr, Alg2, Ghdc, Avl9, Kcna3, Wnt2, Abcc6,
Rabgap1, Fen1, Aida, Marchf8, Asb1, Tgfbr2, KIAA1024L, Osgin2, Slc6a2, Rbms3, Nxph4, Pdcd6ip, Dis3l, Prkar2a, Ehd4, Ddc, S100a10, Gpx3, Ebpl, Acsl3, ZNF764, Ppargc1a, S100a9, Kdm5d, Scn4a,
Batf, Phox2a, Pgm1, Tmx1, Moap1, Maoa, Plin2, Gart, Rimklb, Ccdc51, Mrm1, Slc35a3, Vamp4, Fsd1, Cyp51, Timcc, Ptov1, Glra2, Cct4, Cdv3, Npas1, Acly, Abraxas2, Clcn6, Fndc8,
Gal, Cept1, Kcnk18, Map3k2, Pax7, Fdps, Kcna10, Brca2, Bcam, Cgref1, S1pr3, Paqr5, Tmem192, Fstl5, Peg10, Cd151, Tecta, Ube2v2, Noc3l, Clec12b, Gpc5, Fignl1, Lsm5, Pla2g6, Znhit1,
Ndor1, Hcrtr1, S100a13, Idi1, Scgb3a1, Slc1a4, Cdh22, Rlim, Mkrn3, Trim7, Idh1, Psmb1, Cbfb, Smarca5, As3mt, Glb1, Calcb, Dad1, Kdelr2, Igsf10, Rida, Nhlh2, Gsto1, Lrrc58, Srsf1,
Adgrf3, Rgs17, Mrgpre, Hdac6, Mettl27, Usp20, Cnst, Fabp1, Zfp622, Pdia6, Acsl1, Mrpl33, C16ORF58, KIAA1715, Klhdc10, Castor2, Ak3, Rraga, Ltf, Dock11, Lin52, Lrrc69, Mvd, Slc18a3, Armcx6,
Impg1, Tns1, Sec24b, Dguok, Nit2, Ostc, Mid2, Cd83, Rpa2, Rab33b, Angpt4, Klhl38, Atic, Eya2, Denr, Tnks, Wnt6, Pars2, Fau, LGALS9B, Taf4, Jag2, Tspan6, Pcgf5, Tmeff1,
Fancm, Asl, Lrsam1, Pgm3, Sc5d, Lrrtm2, Stx17, Ranbp10, Klf1, Coro2a, Ppp2r2d, Abcb11, Eya3, Septin2, Irx4, Snx30, Vegfd, Pip5kl1, Armc6, Copg2, Smg6, Sec23a, Slc31a1, Ghrl, Heatr5a,
Usp39, Spsb2, Pafah1b3, Ppef1, Dbh, Lipt2, Pfdn4, Chrnb3, Itpkc, Tubgcp3, Egflam, Exosc4, Tnc, Fasn, Cacna1b, Mcam, Mad2l1, Vat1, Ppp2r2a, B3gat3, Tmx3, Fgfr1, Lmf1, Usp9x, Taf5,
Hectd3, Lgr4, Tonsl, Wdr11, Ugt1a6a, T, Pm20d1, H13, Mrps15, Kcna7, Rbp7, Slc23a3, Sncg, Klhl29, Rcan3, Ovgp1, Prkn, Tff3, Tank, Pdcl3, Adamts2, Ppil3, Usp34, Igsf5, Atad2b,
Nanos3

Down-regulated or lower (300):
Wbp2nl, Bnip2, Prelid2, Cwf19l1, Habp2, Fbxo6, Rcn3, Pip, Susd5, Gpr33, Sdhaf4, Sytl4, Tap2, Mmp21, Mpg, UGT2B28, Rs1, Slc12a4, Hgfac, Stxbp2, Slc25a32, Klhl31, Cd5, Ephx3, Sh3yl1,
Plek, Rad51ap1, Pou4f3, ZNF613, C1ORF54, Dpt, Prss23, Parp10, Anpep, Hk3, Serpinc1, Commd1, Sgce, Amn, Tdrd3, DEFB116, Mbl2, Lypd4, Tagln2, Or51f2, Zswim3, Mfap2, Rptn, Eef2kmt, Spz1,
Dmbt1, Nxph2, Cldn6, Sned1, Pkn2, Ticam1, Alx1, Plekhg6, Zdhhc12, Peli3, Fhit, Crabp2, Osbpl1a, Scgb3a2, Zswim1, Aup1, Esm1, Derl2, Icos, Limk1, Rnf185, Gprasp3, Arg1, Tacc3, Plpp2,
Fmo5, Syngr4, Mical2, Tssk4, Ggt1, Fam20a, Cd28, Gdf9, C11ORF84, Mki67, Itgb3bp, Zfp346, Pah, Hoxc12, Gfpt2, Clic5, Oas3, Kcnh6, Fasl, CMTM2, Mfrp, Cldnd2, Cdh1, Lrrc40, Il34,
Dctpp1, Isx, Fancd2, Scube3, Egfl6, Enpp3, Surf6, Cntln, Nxnl1, Prrc1, Lrp10, Atf7ip2, Lyg1, Trp53rkb, Terb1, Tdg, Inmt, A1cf, Lcn8, Dydc1, Zmat5, Rspo4, Slc39a12, Slc47a1, APOBEC3B,
UGT2B7, Uhrf1, Npm3, Gin1, Tmem181a, Mgst1, Ebp, Adam20, Tmem144, H2ac15, Ube2t, Smc4, Cdca7, Pbx1, Kif2c, Ifrd2, Plec, Or51d1, Sypl2, Slc26a3, Xrcc4, Clca1, Taar6, Aqp7, Rnf2,
Kmo, Med6, Tctn2, Eddm3b, Dhrs7c, Col22a1, Klk10, Zfp473, Med7, Slc14a2, Dcxr, Apof, OR2T8, Cldn19, Dytn, Cd96, Retn, Tas2r142-ps5, Cct6b, Evpl, Fgfbp3, Bet1, Nfu1, Map3k10, Ly6d,
Krt15, Pou4f2, Grap2, Nupr1, Alg3, Gtf2e2, Ly6g5c, Ube2w, Apoh, Slc44a3, Marchf1, Il18, Cinp, Ermap, Tmc2, Unc5c, ZNF616, Trdn, C2ORF82, Bcl7c, Chst9, Ung, Ninj2, Kif11, Lipg,
Gngt1, Sardh, Ncaph, Fgf4, Tas2r146-ps1, Adam18, Ang, Cxcl17, C10ORF82, Pigw, Peli1, Ptpn7, Or4e2, Morn2, Fam162b, Ttll3, Plek2, DUSP13, Ankrd22, Sectm1b, Lect2, Elp4, Parp9, Izumo1r, Mkrn1,
Mmp27, Nop16, Lair1, Usp43, Adgrg6, Rangrf, Olah, Ciao3, Pabpc4l, Pcdha2, Nemp1, Plekhf1, Spam1, Hacd4, Cdc25c, Igfbp1, Yipf7, Fmo1, Exoc6, Zfp608, Gdf2, Hs1bp3, Rmnd5b, Fermt1, Adpgk,
Slc6a19, Il4i1, Acss3, Dpy19l2, Ada, Tmt1b, Sertad3, Commd2, Ap4m1, Ctdsp1, Cxcl13, Plxnc1, Ccn4, Aadac, Lpar5, Rp1l1, Icam2, Large2, C1ORF100, C14ORF79, C2ORF50, Reg3g, Polr3f, Mybpc2, Zg16,
Tmprss11f, Trib3, Arhgap10, Mpzl2, Cry1, Spata4, Smyd1, Znrf4, ZNF705A, Tktl2, OR11L1, Lrr1, Scn3a, Smpdl3b, C12ORF73, Zscan20, Ttc8, Dennd10, Nrtn, L3mbtl3, Foxh1, Heatr6, TAS2R40, TAS2R13, Sash3

Gene list: Sublaterodorsal nucleus
